Organism: Mus musculus
Source: miEAA, miRWalk GO mature

microRNAs (3):
- mmu-miR-124-3p
- mmu-miR-145a-5p
- mmu-miR-17-5p

microRNA set: GO0072289 metanephric nephron tubule formation
